# oxidoreductase activity, acting on the aldehyde or oxo group of donors, disulfide as acceptor

Organism: Xenopus tropicalis
Source: Gene Ontology annotations
Aspect: molecular function
Evidence codes: IEA electronic annotation

Catalysis of an oxidation-reduction (redox) reaction in which an aldehyde or ketone (oxo) group acts as a hydrogen or electron donor and reduces a disulfide.

Genes annotated directly: enables, IEA (5):
- ogdh (oxoglutarate dehydrogenase)
- ogdhl (oxoglutarate dehydrogenase like)
- dhtkd1 (dehydrogenase E1 and transketolase domain containing 1)
- pdha1 (pyruvate dehydrogenase E1 alpha 1 subunit)
- bckdha (branched chain keto acid dehydrogenase E1, alpha polypeptide)

Further genes annotated to more specific terms (2):
pdhb, bckdhb

Identifier: GO:0016624
Synonyms: oxidoreductase activity, acting on the aldehyde or oxo group of donors, disulphide as acceptor
Parent terms: is a oxidoreductase activity, acting on the aldehyde or oxo group of donors
Child terms with annotated genes: branched-chain 2-oxo acid dehydrogenase activity (2); oxoglutarate dehydrogenase (succinyl-transferring) activity (2); pyruvate dehydrogenase (acetyl-transferring) activity (2)
